cellular response to amino acid starvation
Candida albicans SC5314, Gene Ontology annotations

Any process that results in a change in state or activity of a cell (in terms of movement, secretion, enzyme production, gene expression, etc.) as a result of deprivation of amino acids.

Identifier: GO:0034198
Parent terms: is a cellular response to starvation; is a response to amino acid starvation
Aspect: biological process
Evidence codes: IBA biological aspect of ancestor; IMP mutant phenotype

Genes annotated directly (1):
- GCN4 (amino acid starvation-responsive transcription factor): acts upstream of or within, IMP PMID:12374745

Genes annotated directly: involved in, IBA (5):
CAALFM_CR01130WA, CAALFM_CR08680CA, GCN1, NPR2, SEH1
